vesicle fusion (GO:0006906)
Saccharomyces cerevisiae, YeastEnrichr library GO Biological Process 2018

Set type: genes annotated to a Gene Ontology biological process

Genes (37):
- BET1 (Bet1p)
- BOS1 (Bos1p)
- GOS1 (Gos1p)
- HRR25 (serine/threonine protein kinase HRR25)
- NYV1 (Nyv1p)
- PEP12 (SNAP receptor PEP12)
- PEP7 (phosphatidylinositol-3-phosphate binding protein)
- SEC17 (alpha-soluble NSF attachment protein SEC17)
- SEC18 (AAA family ATPase SEC18)
- SEC20 (Sec20p)
- SEC22 (SNAP receptor SEC22)
- SEC4 (Rab family GTPase SEC4)
- SEC9 (Sec9p)
- SED5 (t-SNARE syntaxin)
- SFT1 (Sft1p)
- SLY1 (syntaxin-binding protein)
- SNC1 (SNAP receptor SNC1)
- SNC2 (SNAP receptor SNC2)
- SPO20 (Spo20p)
- SSO1 (syntaxin)
- SSO2 (syntaxin)
- SYN8 (syntaxin)
- TLG1 (Tlg1p)
- TLG2 (t-SNARE syntaxin TLG2)
- UFE1 (Ufe1p)
- USE1 (SNAP receptor USE1)
- USO1 (Uso1p)
- VAM3 (SNAP receptor VAM3)
- VAM7 (Vam7p)
- VPS33 (tethering complex ATP-binding subunit VPS33)
- VPS38 (Vps38p)
- VPS45 (Vps45p)
- VTI1 (v-SNARE protein VTI1)
- YIP1 (transporter YIP1)
- YKT6 (palmitoyltransferase YKT6)
- YPT1 (Rab family GTPase YPT1)
- YPT7 (Rab family GTPase YPT7)
